# Three M syndrome

Organism: Homo sapiens
Source: Enrichr library Rare Diseases AutoRIF ARCHS4 Predictions
Set type: genes associated with a disease
Resource: https://amp.pharm.mssm.edu/geneshot/

Genes (200):
AC005077.14 ACIN1 ACSS3 AFDN AGPS AGT AHSG ANAPC1 ANKHD1 ANKRD17 APOH APOM ARHGAP11B ARID1A ASAP3 ASGR1 ASGR2 ASPSCR1 ASXL1 ATAD5 ATP7B ATXN2L BCAM BPIFB2 C4A
CABIN1 CAD CBX2 CBX5 CCDC14 CCDC183 CDK5RAP2 CHD4 CHD6 CHD7 CICP14 CKAP5 CNNM3 CNOT1 COL27A1 COL4A5 CPSF1 CREBBP DCAF16 DDX11 DHRS2 DIDO1 DTL DUSP9 EHMT1
EHMT2 ELP1 EML4 EP300 EP400 EZH2 F2 F5 F7 FANCD2 FANCI FGFR4 FOXP4 FRAS1 FREM1 FTCD GCN1 GLDC GLI3 GPC3 GPT2 GSE1 GTF2I HCFC1 HDAC6
HELLS HELZ HERC2 HNRNPA1 HUWE1 IGDCC3 IGF2BP1 IGFBP1 ILF3 ISM2 ITIH2 ITIH3 KDM1A KDM3B KMT2B KNTC1 KSR1 LCAT LRP5 MBTD1 MCM3AP MDC1 MDN1 MED12 MLXIPL
MOV10 MSI2 MST1 MST1P2 MYH10 NINL NKD1 NONO NOTUM NPIPA1 NR5A1 NSD2 NSUN5P1 NUP155 NUP205 NUP210 NYNRIN ORC1 PABPC1L PBX2 PEG3 PHIP PHKA2 PKD1P1 PKD1P5
PKD1P6 PLCG1 PLCXD1 PLXNB1 PNN POGZ POLE POU2F1 PRKDC PRND PROC PRODH2 PRRC2A PRRC2B PTK7 PTPRS QPRT RBM33 RBM39 RELN RIF1 RP11-1212A22.1 RP11-22B23.1 RP11-958N24.1 RREB1
SDK2 SEMA4G SERPINA11 SERPINA5 SERPIND1 SERPINF2 SETD5 SF3B3 SLC12A4 SLC13A5 SLC17A9 SLC5A6 SMARCC1 SMO SMPD4 SNRNP200 SOX12 SP5 SRCAP SRRM2 SRSF10 SUGP2 TCF3 TF TIA1
TICRR TIMELESS TNRC6A TPR TRIM24 TRRAP U2SURP UBE4B UBR4 UBR5 UBXN7 UGT2B10 USP24 VWCE WDR27 WDR59 WRN XPO1 YEATS2 YLPM1 ZKSCAN8 ZMYM3 ZMYND8 ZNF496 ZNF609
